Organism: Homo sapiens
Source: Harmonizome dataset HMDB Metabolites of Enzymes
Set type: metabolite
Association: protein-metabolite associations by manual literature curation
Measurement: association by literature curation

Genes (34):
- APOA1 (apolipoprotein A1)
- APOA4 (apolipoprotein A4)
- APOA5 (apolipoprotein A5)
- APOB (apolipoprotein B)
- APOC3 (apolipoprotein C3)
- APOE (apolipoprotein E)
- CD36 (CD36 molecule (CD36 blood group))
- CEL (carboxyl ester lipase)
- CES1 (carboxylesterase 1)
- CETP (cholesteryl ester transfer protein)
- CPT1A (carnitine palmitoyltransferase 1A)
- CPT1B (carnitine palmitoyltransferase 1B)
- CPT2 (carnitine palmitoyltransferase 2)
- DGAT1 (diacylglycerol O-acyltransferase 1)
- DGAT2 (diacylglycerol O-acyltransferase 2)
- LIPA (lipase A, lysosomal acid type)
- LIPC (lipase C, hepatic type)
- LIPE (lipase E, hormone sensitive type)
- LIPF (lipase F, gastric type)
- LIPG (lipase G, endothelial type)
- LPL (lipoprotein lipase)
- MGLL (monoglyceride lipase)
- MOGAT1 (monoacylglycerol O-acyltransferase 1)
- MOGAT2 (monoacylglycerol O-acyltransferase 2)
- MOGAT3 (monoacylglycerol O-acyltransferase 3)
- MTTP (microsomal triglyceride transfer protein)
- P4HB (prolyl 4-hydroxylase subunit beta)
- PLB1 (phospholipase B1)
- PNLIP (pancreatic lipase)
- PNLIPRP1 (pancreatic lipase related protein 1)
- PNLIPRP2 (pancreatic lipase related protein 2 (gene/pseudogene))
- PNPLA3 (patatin like domain 3, 1-acylglycerol-3-phosphate O-acyltransferase)
- PNPLA4 (patatin like domain 4, phospholipase and triacylglycerol lipase)
- SLC27A1 (solute carrier family 27 member 1)

Gene set: TG(22:6(4Z,7Z,10Z,13Z,16Z,19Z)/22:1(13Z)/22:6(4Z,7Z,10Z,13Z,16Z,19Z))
Link: http://www.hmdb.ca/metabolites/HMDB55919
